Transcription factor: ZFP2 (ZFP2 zinc finger protein)
Species: Homo sapiens
Database: ChEA3 tissue library, cervix
Content: genes co-expressed with the factor in samples of this tissue

Co-expressed genes (300):
ABCC13, UGT2A1, SPTSSB, MYH13, CH17-125A10.1, ZIC4, RP11-262D11.2, MYH4, SNX18P14, OR7E21P, HAVCR1, MCHR2, RP11-417N10.5, RAC1P4, ATP12A, CCDC60, AC126365.1, RBMXP2, KRTAP5-4, RP1-140J1.4, HNRNPABP1, KRT18P51, KRT8P24, LRRC43, AC068044.1,
FAM197Y2, TTLL10, HNRNPA1P43, CTD-2349B8.1, PPIAP13, GLYATL2, SLC39A5, LGALS14, NOXO1, SNX18P12, TEKT3, INSL3, EXD1, NRROS, KNG1, RASL10A, RP11-805F19.4, SUCLG2P4, RPL12P42, RGS11, DSCAM, EEF1A1P5, GOLGA2P9, TUBA5P, NRL,
LRRC37A5P, DMGDH, GFRA1, NOTO, AC138517.6, WFDC11, PRORY, RAMP3, GDF5-AS1, FAM180A, NBEAP1, BDKRB1, CCDC144NL, P2RX2, SUN3, RP11-756P10.3, RPS11P6, RP11-553P9.1, CYCSP35, BHMT, GPR4, RP11-542C16.2, SKA2P1, RELN, RP11-153M7.3,
GFRAL, PCP4, KRT8P18, RP11-457M11.6, LLNLF-173C4.1, CTC-429P9.4, PPP1R14BP2, PDE1B, SLC30A8, PMCHL2, COL28A1, LAMB4, TLR7, EPHA10, AC098614.2, LRRTM4, GP2, CLCN3P1, AIRIM, DNM1P46, KRT8P11, NPAP1P2, DCC, TMC1, FREM2,
TMEM86A, AC004076.7, SNX29P2, HERC2P5, CLN8, AC027612.3, SHANK2, NPM1P27, HERC2P8, RP4-673D20.3, COL9A1, C1orf50, TBXA2R, RP11-648O15.1, CTB-50L17.14, TFF1, CELP, GNRHR2, NAP1L1P1, NSG1, ZNF432, AL354828.2, RP11-231P20.6, DYNC2LI1, IQCN,
AC145141.1, RP11-74M13.4, TAF8, RP11-302B13.1, GNGT1, AC006486.9, TSPAN19, OLA1P2, PTPN7, ILDR1, OTUD6A, RAB36, KANK3, CRCP, CLUL1, SHH, FSD1, SMIM22, CEP112, NLGN4Y, PLEKHB1, LRMDA, FANCD2OS, SLC19A3, AC136289.1,
CRB3, GREB1, BCAS3, PPM1D, HMGN2P3, SRP72P2, POLN, AC092933.4, ZNF99, POU5F1B, ZNF83, SERTAD3, IFT22, ZNF439, RNF223, HOXC5, PNLIPP1, PLPPR3, AC074019.2, FTH1P2, ZNF726, SULT2B1, ZNF461, ZNF875, BCAS1,
IDI2, RP11-229P13.2, GUSBP5, C10orf67, PPM1F, CPAMD8, C6orf141, PADI4, TBX2, BEST3, GPR27, CHRNA3, ILKAP, ZNF540, TBC1D22A, KCNMB2, DMBX1, LANCL2, POLR2J4, WDR93, ZNF677, GRAMD4P3, RNF180, CALM2P2, SLC36A2,
RP3-499B10.3, CTC-559E9.6, KCNH6, RPSAP46, TRUB2, RP11-274B21.12, AC000089.3, CDC5L, UGT1A1, VSIG1, LCN12, ZNF101, C2, TRIM61, MBD5, RPH3A, ZNF829, ZNF487, COX18, MYL10, ZNF114, CATSPER2, ZNF250, SEPTIN14, FHIT,
CXCR5, GTF2IRD2P1, OPA3, PCDHB16, XXBAC-BCX105G6.12, MRO, RSPH3, HMGB1P39, ZNF492, USP9Y, IL17RE, CNTNAP2, TRIM69, KCNA7, PERM1, RPL21P122, PLA2G4D, CIART, MTCO3P12, NEURL3, ZNF418, MAGEB10, AC009237.8, GRB14, HSPA1L,
CTB-134H23.3, CFAP299, KIAA0408, CACNG4, SULT2A1, ARL5C, ALOX12P2, RP11-58E21.1, ZIM3, B3GALT1, RIMKLA, RABEPK, LMOD3, ALDH5A1, TARS3, CCDC24, CYP2B6, SNHG32, PANO1, AC104306.1, AS3MT, TTPAL, ZSWIM7, HNRNPA1L3, HID1,
SLC13A3, BCAS4, HTN1, ZCWPW2, SV2B, DEPDC4, UBE2SP2, SLC44A4, PCSK2, CCL16, PLEKHM1P1, GATA3, ZNF782, ZNF552, DTNA, CA5A, ZNF440, C4orf36, NIBAN3, CRIPTO, PPP1R13B, LY6G5C, RP11-2I17.1, TBC1D10B, SYT5
